Organism: Homo sapiens
Source: miEAA, GO Annotations indirect mature

microRNAs (365):
hsa-let-7f-5p, hsa-miR-101-3p, hsa-miR-103a-3p, hsa-miR-105-5p, hsa-miR-106b-5p, hsa-miR-1182, hsa-miR-1199-3p, hsa-miR-1199-5p, hsa-miR-1205, hsa-miR-1207-5p, hsa-miR-122-5p, hsa-miR-1224-3p, hsa-miR-1226-3p, hsa-miR-1227-3p, hsa-miR-1228-5p, hsa-miR-1229-3p, hsa-miR-1237-3p, hsa-miR-124-3p, hsa-miR-1244, hsa-miR-1248, hsa-miR-1253, hsa-miR-125b-2-3p, hsa-miR-125b-5p, hsa-miR-1267, hsa-miR-1270,
hsa-miR-1275, hsa-miR-129-5p, hsa-miR-1292-3p, hsa-miR-1296-3p, hsa-miR-1302, hsa-miR-1306-5p, hsa-miR-130b-5p, hsa-miR-132-5p, hsa-miR-1343-3p, hsa-miR-141-5p, hsa-miR-143-5p, hsa-miR-144-3p, hsa-miR-147a, hsa-miR-151a-5p, hsa-miR-1537-5p, hsa-miR-15a-5p, hsa-miR-15b-5p, hsa-miR-16-5p, hsa-miR-17-5p, hsa-miR-1827, hsa-miR-184, hsa-miR-185-5p, hsa-miR-1909-3p, hsa-miR-1910-3p, hsa-miR-192-3p,
hsa-miR-192-5p, hsa-miR-193b-3p, hsa-miR-193b-5p, hsa-miR-194-3p, hsa-miR-195-5p, hsa-miR-196a-5p, hsa-miR-196b-5p, hsa-miR-197-3p, hsa-miR-1976, hsa-miR-19a-3p, hsa-miR-19b-3p, hsa-miR-20a-5p, hsa-miR-20b-5p, hsa-miR-21-5p, hsa-miR-216b-5p, hsa-miR-217-5p, hsa-miR-218-5p, hsa-miR-2277-3p, hsa-miR-2277-5p, hsa-miR-23a-5p, hsa-miR-23b-3p, hsa-miR-23b-5p, hsa-miR-24-3p, hsa-miR-2467-3p, hsa-miR-25-3p,
hsa-miR-26a-5p, hsa-miR-26b-5p, hsa-miR-3065-3p, hsa-miR-30a-5p, hsa-miR-30b-5p, hsa-miR-30c-5p, hsa-miR-30d-5p, hsa-miR-30e-5p, hsa-miR-31-3p, hsa-miR-3123, hsa-miR-3131, hsa-miR-3133, hsa-miR-3134, hsa-miR-3135b, hsa-miR-3150b-3p, hsa-miR-3162-5p, hsa-miR-3180, hsa-miR-3180-3p, hsa-miR-3183, hsa-miR-3187-3p, hsa-miR-3191-3p, hsa-miR-3196, hsa-miR-32-5p, hsa-miR-320a-3p, hsa-miR-320b,
hsa-miR-324-3p, hsa-miR-324-5p, hsa-miR-330-3p, hsa-miR-331-3p, hsa-miR-335-5p, hsa-miR-339-3p, hsa-miR-342-3p, hsa-miR-34a-5p, hsa-miR-34c-5p, hsa-miR-3612, hsa-miR-3616-3p, hsa-miR-3652, hsa-miR-3662, hsa-miR-3663-5p, hsa-miR-367-5p, hsa-miR-3672, hsa-miR-3689d, hsa-miR-369-3p, hsa-miR-371a-5p, hsa-miR-371b-5p, hsa-miR-372-5p, hsa-miR-373-5p, hsa-miR-374a-5p, hsa-miR-374b-5p, hsa-miR-377-5p,
hsa-miR-378a-5p, hsa-miR-3911, hsa-miR-3926, hsa-miR-3960, hsa-miR-421, hsa-miR-423-5p, hsa-miR-4252, hsa-miR-4257, hsa-miR-4265, hsa-miR-4270, hsa-miR-4271, hsa-miR-4279, hsa-miR-4284, hsa-miR-4293, hsa-miR-4296, hsa-miR-4298, hsa-miR-4306, hsa-miR-4311, hsa-miR-4322, hsa-miR-4418, hsa-miR-4421, hsa-miR-4423-5p, hsa-miR-4430, hsa-miR-4433b-3p, hsa-miR-4434,
hsa-miR-4435, hsa-miR-4436b-3p, hsa-miR-4438, hsa-miR-4441, hsa-miR-4447, hsa-miR-4454, hsa-miR-4456, hsa-miR-4457, hsa-miR-4467, hsa-miR-4472, hsa-miR-4476, hsa-miR-4480, hsa-miR-449a, hsa-miR-449b-5p, hsa-miR-4516, hsa-miR-4524a-3p, hsa-miR-4524b-3p, hsa-miR-4525, hsa-miR-4533, hsa-miR-4534, hsa-miR-4537, hsa-miR-455-3p, hsa-miR-455-5p, hsa-miR-4632-5p, hsa-miR-4634,
hsa-miR-4644, hsa-miR-4665-5p, hsa-miR-4683, hsa-miR-4688, hsa-miR-4691-3p, hsa-miR-4695-5p, hsa-miR-4701-5p, hsa-miR-4703-3p, hsa-miR-4706, hsa-miR-4716-5p, hsa-miR-4718, hsa-miR-4722-3p, hsa-miR-4723-3p, hsa-miR-4723-5p, hsa-miR-4724-3p, hsa-miR-4725-3p, hsa-miR-4747-5p, hsa-miR-4749-5p, hsa-miR-4753-3p, hsa-miR-4755-3p, hsa-miR-4763-3p, hsa-miR-4781-3p, hsa-miR-4784, hsa-miR-4793-3p, hsa-miR-484,
hsa-miR-486-3p, hsa-miR-498-5p, hsa-miR-4999-5p, hsa-miR-5010-5p, hsa-miR-504-3p, hsa-miR-508-5p, hsa-miR-509-3-5p, hsa-miR-509-5p, hsa-miR-513b-5p, hsa-miR-516a-3p, hsa-miR-516b-3p, hsa-miR-5186, hsa-miR-5193, hsa-miR-5196-5p, hsa-miR-519d-3p, hsa-miR-541-3p, hsa-miR-548a-5p, hsa-miR-548ab, hsa-miR-548ad-5p, hsa-miR-548ae-5p, hsa-miR-548ak, hsa-miR-548am-5p, hsa-miR-548ap-5p, hsa-miR-548aq-5p, hsa-miR-548ar-5p,
hsa-miR-548as-5p, hsa-miR-548au-5p, hsa-miR-548av-5p, hsa-miR-548ay-5p, hsa-miR-548b-5p, hsa-miR-548bb-5p, hsa-miR-548c-5p, hsa-miR-548d-5p, hsa-miR-548h-5p, hsa-miR-548i, hsa-miR-548j-5p, hsa-miR-548k, hsa-miR-548l, hsa-miR-548m, hsa-miR-548o-5p, hsa-miR-548s, hsa-miR-548w, hsa-miR-548y, hsa-miR-5584-5p, hsa-miR-5585-3p, hsa-miR-559, hsa-miR-562, hsa-miR-567, hsa-miR-5692b, hsa-miR-5692c,
hsa-miR-5697, hsa-miR-5698, hsa-miR-5699-3p, hsa-miR-5703, hsa-miR-574-5p, hsa-miR-588, hsa-miR-596, hsa-miR-6077, hsa-miR-6079, hsa-miR-6086, hsa-miR-611, hsa-miR-6131, hsa-miR-6132, hsa-miR-6134, hsa-miR-615-3p, hsa-miR-616-5p, hsa-miR-620, hsa-miR-625-5p, hsa-miR-629-3p, hsa-miR-644a, hsa-miR-6499-3p, hsa-miR-650, hsa-miR-6501-5p, hsa-miR-6511a-5p, hsa-miR-6512-3p,
hsa-miR-6516-5p, hsa-miR-652-3p, hsa-miR-654-5p, hsa-miR-660-3p, hsa-miR-661, hsa-miR-665, hsa-miR-6720-5p, hsa-miR-6721-5p, hsa-miR-6722-3p, hsa-miR-6727-3p, hsa-miR-6731-5p, hsa-miR-6735-5p, hsa-miR-6742-3p, hsa-miR-6743-5p, hsa-miR-6747-3p, hsa-miR-6748-3p, hsa-miR-6750-5p, hsa-miR-6751-3p, hsa-miR-6754-5p, hsa-miR-6758-5p, hsa-miR-6760-5p, hsa-miR-6769b-3p, hsa-miR-6778-3p, hsa-miR-6780b-5p, hsa-miR-6783-3p,
hsa-miR-6783-5p, hsa-miR-6786-5p, hsa-miR-6787-3p, hsa-miR-6790-3p, hsa-miR-6791-3p, hsa-miR-6807-3p, hsa-miR-6807-5p, hsa-miR-6812-3p, hsa-miR-6814-5p, hsa-miR-6815-3p, hsa-miR-6816-5p, hsa-miR-6821-3p, hsa-miR-6822-5p, hsa-miR-6825-5p, hsa-miR-6828-5p, hsa-miR-6829-3p, hsa-miR-6830-5p, hsa-miR-6835-3p, hsa-miR-6836-5p, hsa-miR-6840-3p, hsa-miR-6843-3p, hsa-miR-6848-3p, hsa-miR-6849-3p, hsa-miR-6851-5p, hsa-miR-6852-5p,
hsa-miR-6856-5p, hsa-miR-6864-3p, hsa-miR-6867-5p, hsa-miR-6868-3p, hsa-miR-6870-5p, hsa-miR-6876-5p, hsa-miR-6879-5p, hsa-miR-6880-5p, hsa-miR-7-5p, hsa-miR-7106-5p, hsa-miR-7109-5p, hsa-miR-7111-3p, hsa-miR-7111-5p, hsa-miR-7151-3p, hsa-miR-7152-5p, hsa-miR-7162-5p, hsa-miR-744-3p, hsa-miR-744-5p, hsa-miR-765, hsa-miR-766-3p, hsa-miR-7703, hsa-miR-7843-5p, hsa-miR-7845-5p, hsa-miR-7853-5p, hsa-miR-7977,
hsa-miR-802, hsa-miR-8054, hsa-miR-8055, hsa-miR-8065, hsa-miR-8072, hsa-miR-8082, hsa-miR-8085, hsa-miR-8087, hsa-miR-92a-3p, hsa-miR-92b-3p, hsa-miR-93-5p, hsa-miR-939-3p, hsa-miR-944, hsa-miR-9500, hsa-miR-99b-3p

microRNA set: regulation of intracellular pH (GO:0051453)
